mitotic recombination: normal
Saccharomyces cerevisiae S288C, Saccharomyces Genome Database phenotype annotations

Measures of the rate of recombination or total recombination observed during the mitotic cell cycle.

Child terms with annotated genes: mitotic recombination: normal (N-ribosylnicotinamide) (1)

Genes whose perturbation gives this phenotype (2):
- MMS1 (Mms1p): null, classical genetics, ionizing radiation, similar level of unequal sister chromatid exchanged compared to wild-type when treated with IR PMID:18321796
- MMS22 (Mms22p): null, classical genetics, ionizing radiation, similar level of unequal sister chromatid exchanged compared to wild-type when treated with IR PMID:18321796

Further genes annotated to more specific terms (1):
- NPT1 (nicotinate phosphoribosyltransferase)
